Organism: Mus musculus (genes given as human orthologs)
Source: Harmonizome dataset Allen Brain Atlas Adult Mouse Brain Tissue Gene Expression Profiles
Set type: tissue
Association: gene-tissue associations by differential expression of gene across tissues
Measurement: gene expression by in situ hybridization

High expression (877):
CAPN13, SH2B2, BPIFB2, DNAH10, DACH2, INTS14, ZNF175, ATXN7L3, RFX2, ARMCX3, POFUT4, PFKP, EID2, MST1R, CAMP, PRND, LAMC2, DOHH, DEPDC1, NFKBIB, SPAM1, TAF2, SMPDL3B, PPP3R1, LYRM1,
SCHIP1, LDHA, SLITRK1, SLC39A8, LIPG, PIM3, PTPN23, SNCB, YBX3, CELA2A, ESF1, POPDC2, SOX17, CAMK2A, PFKM, PPP1R14D, GADD45B, FGF9, ZFP37, CMIP, RANBP9, ADNP2, ETF1, UBTD2, SLC28A1,
BMPR1B, WDR62, TRIT1, HTATIP2, COA8, LDB2, ACOT9, ACTG2, PSD3, ZFP36L2, VPS13A, DTWD2, ANGPT4, CFAP90, ACYP1, POLI, NFIX, DHPS, SLC10A1, KIF2C, NPNT, IQCF1, PI4KA, VTI1A, TNKS2,
NAF1, SLC19A3, SORT1, MMP13, ST6GALNAC2, HERC4, RAB5B, NSD3, SNX14, VPS4A, FHIP1B, RAB11FIP4, CFAP251, SEC11A, SPTAN1, R3HDM2, DPP10, LINGO1, STXBP5, OR2C1, RNF169, MAFF, GLMN, DCLRE1A, LOC102723903,
CADM1, UQCRQ, ARHGAP1, HPS6, TMEM151A, ARNT2, LDHC, POFUT3, NSMCE2, PIN1, PIK3C2G, CYP4F2, HES5, SPATA2, MAK16, TG, TMEM256, STAT4, TRPA1, NTN4, NHERF4, SLC16A7, CD2BP2, DCTN6, OPA1,
FOSB, LMF1, PTGS2, C1R, SF3B1, BRI3, RTF1, LINGO2, ASAP1, CCNT1, DCLRE1B, BCOR, FGF6, RAB3D, RAB6B, FBXO41, C2orf80, PPAT, NT5C3A, CCR4, IFRD1, DMXL2, COL20A1, SLC1A5, SLC61A1,
TRIAP1, ARFRP1, ARID5B, ELOVL2, NAIF1, SMARCA4, SEPTIN1, DUSP6, ZNF597, POLR2H, LOC100129924, STON2, GARIN2, FGF5, SLC27A5, GLT8D2, NAT2, IRS2, ALG9, TENT4B, EXD2, CERS1, APBA3, ANKRD12, ZNF334,
ATP1A1, PER3, KIFBP, BHLHE40, CACNG3, GLYR1, ACTL9, CEBPE, MTERF2, FLRT1, INTU, EVC2, TRIM50, SMTNL1, RAG2, UGT1A6, TRA2A, BORCS6, ZER1, CHMP4C, INPP5D, CD2AP, MAGI2, SERTAD1, TRIM32,
SPECC1L, HAGH, MB, MSH5, TOE1, ARNT, CLEC18B, RNF186, FBXL14, MYRIP, AK1, COL9A2, CD7, GRK6, KPNA6, PRKD1, TENT4A, SEMA6B, JSRP1, RTL1, ADAP1, KBTBD4, DMTN, PKNOX2, USP13,
FAM76A, SUMO2, KBTBD12, FYB1, GATAD2B, MECP2, NOC4L, TCF20, RBFOX2, CDKN1A, HVCN1, ARFGEF3, SAP30BP, HMGCR, LTB, SMYD5, CLK3, ADGRL1, TLCD3B, POLR2D, SMPD1, ZNF627, LGALSL, BEST1, ADIPOR1,
RNF126, MCL1, CDKL3, LRRC71, DTX4, DCLRE1C, BCL7A, TBC1D30, GALNT9, MYLK3, EPOP, CREBBP, NGRN, FAM131A, CTDSPL2, FAM167B, CDH19, CYP11A1, NDST3, ATOH8, PRKCE, BCL2L14, HCFC2, TECR, PER1,
SULF2, RPSA, CNNM1, GALNT15, ANGPTL1, KCNH3, S100A4, EDN2, TNRC18, BAK1, FAAP24, BTBD10, ZNF22, BET1L, MSR1, TMEM167B, FAM228A, THRB, KLHDC9, EGR3, PKN1, SIM2, CDADC1, SLC10A5, CSRNP3,
FAM135A, SYT8, REN, COQ10B, GATB, CCR5, MED13L, CASP8, C17orf75, NUDT5, LSR, SESN2, NME6, ZNF260, L3MBTL4, DENND5B, ZBTB42, RGS4, SPATA4, NDUFAF3, LOC101928761, POLDIP2, GRIN2B, KLHL11, IL18,
FAM13C, FHIP1A, DHH, SLC66A1, PSMC3IP, KLK5, PPRC1, LACTB2, HOXC8, CTNNA2, CLPS, NR2C1, CCK, POMGNT1, AP4E1, EGR2, RPTOR, SYT1, GNRHR, SYT16, STEEP1, KRT34, SNTB1, DKK3, CSTF1,
CLP1, NOP2, MTA1, GIPC2, DHRS7B, JCAD, GPAM, DNAJB5, KIAA0753, KCTD13, ARHGAP32, GIT1, EXOSC10, SRD5A2, NCAPG, LOC100129520, HOXC12, PGBDF, PPME1, IGSF9B, SLC12A5, CC2D1B, MAP9, H2BW2, KCNQ5,
HNRNPR, STARD8, DNAJC6, ASAP2, ST3GAL5, TMEM119, SLC46A1, NCOA5, PTPN5, RABIF, ZNF365, CHUK, PIGC, MEF2D, KCNB1, PCCB, CHP2, USP30, TECPR2, NIPA2, ITK, LRRC61, CHRM3, ADRA2C, LRRC2,
IDI1, HPN, SACK1F, EIF4E, PPM1H, XPNPEP1, AJUBA, FMO3, ZSCAN30, BTBD1, DSCC1, POP1, BCAS2, SATB2, HACD2, PCMTD2, NTM, NET1, FBXO11, ZFC3H1, BSN, NOL4, SLC3A2, MSRB3, RALBP1,
VAMP5, HSPA2, PCK2, ZNF287, DVL2, EGR1, IGFBP4, SIRT1, TMED9, HAS2, EIF2AK2, FADD, CDKL5, PRR16, TNNC1, STRN4, GOT1, PRAG1, TYRP1, DENND3, CPNE8, ATP6V1H, CLEC5A, JPT2, SLC25A46,
TBR1, INTS12, SNX25, MAPRE3, DNAH8, DUSP7, RPTN, GGA1, LRRC52, TTC38, GATD1, SYN1, DUSP14, KIF21B, AGXT, NDUFAF4, ECT2, ENTREP2, KIF24, PTER, DCLK1, CYP3A7, MAN1A2, ZP2, PRM3,
LTK, PIERCE1, CLN6, MISP, PACSIN1, TGM4, DCAF6, CELF2, WDR83, SIL1, ZBTB45, OCSTAMP, SRARP, NLRP3, SLC25A16, MAF1, SOX30, SPAG5, SV2B, TIPARP, MRPL21, GAREM2, BMX, RP9, TCF23,
DCAF12, TM9SF1, SNAP29, CHODL, RGMB, EME1, SERTAD3, NLRP2, ROCK1, STAP1, ALDOA, GCK, ACVR1B, STX5, CDCA3, PDZRN3, MAN2C1, GPR87, PPP2R2D, RPAP3, PDXP, SMARCE1, CA5A, NECTIN3, IER5,
CCN1, SPATA25, MAP1LC3A, ASGR2, SYTL2, DNM2, PREX1, FRMD6, RAB40B, ING2, CIMIP4, TRIM54, FMR1, TMEM132D, RPE65, CCDC198, DCTN5, HDX, RCN3, MLIP, JPH2, PRKACB, LSM1, PGAM5, NMI,
PMS2, SPRY2, DTL, ATF7IP2, CNPPD1, ACAP1, CHRM1, DUSP18, IER5L, MMP20, ZNF787, ADRA1D, NHEJ1, CIMIP2B, SLC39A10, C11orf68, ACTR1A, VAPA, MAP3K9, MBD3, OLFM2, MED14, ITGBL1, SERBP1, LARP6,
CADM2, USP12, MAPKBP1, SPRED1, FANCC, MET, DCC, SUSD5, RPL19, FSCN1, SUSD4, ISG20, FAM151B, TRDMT1, SCMH1, SMIM24, PHYHIP, OPA3, CASP3, PHF24, TMEM102, B3GNT7, TRRAP, GAL3ST2, JAK2,
COL13A1, PDE1A, VOPP1, TEX264, TJP1, INSM2, ANKRD34A, RNFT1, CTSF, MMP19, CNKSR2, SEZ6L, KLHL30, ANXA11, PI16, UNKL, DMRT2, NUDT17, CNBP, TMEM52B, SPRYD7, DYDC1, SERPINA5, SALL4, CD3G,
GMEB2, TRIM47, LAS1L, TMEM45B, RTN4RL2, WIPF2, FANCB, HNRNPAB, SLC38A5, HOXB6, UBE2W, RHOC, CCDC12, FKBP1A, EMILIN1, PLK2, PIWIL2, TTC13, NBEA, SLC26A4, AKR1C4, ZNF426, TRUB2, ZC3HAV1, CUL9,
LYRM2, GCA, MAT2B, STX1B, ID2, FUT9, HYAL4, ZNF281, KCNH5, SGSM1, SPIRE1, TNFRSF13B, UPF3A, NCF4, SPRN, TCF4, KIAA1549L, CHRNB1, OR51T1, PSMA1, H2BC17, JADE2, CBX6, MTERF1, SMG7,
ZBTB16, MAN2B1, PAX2, AKT1S1, DUSP3, MPHOSPH9, POLR3D, CREG2, CDK15, KRT75, GNL3, CARNMT1, MRPL9, TAFA3, HIVEP3, SORL1, CFTR, PRR3, LRRC3B, C1orf210, DPF1, ZBTB35, MAEL, LRRC4C, GBP4,
RB1, ARHGAP30, SLC30A3, TTYH1, SEC23IP, FGD1, TGFBR1, PLEKHG4, HKDC1, STAM, ZNF322, CSTF2T, TET3, FAM117B, SULT2B1, TGFBR3, SH3RF3, TIPE1, SPTBN4, GOLGA7B, GNAQ, SELENOK, ARL13B, CSTA, OR10S1,
BDNF, RAMAC, RHPN2, MCM9, HERPUD2, QRFPR, PARD6A, ZSWIM4, SLC4A10, PTPRN2, NCEH1, MIMS2, GDF6, PPIA, FOS, WWC1, PAPOLB, JUNB, HERC6, MLPH, LSM6, CDH12, SSTR4, GBA2, LTB4R,
CDKL1, CCDC71L, RUMY1, RAB32, SLC5A6, RICTOR, ANKRD27, GNB1L, CLPP, SLC17A4, LCA5L, MINPP1, CRYGD, SLC30A10, DSG3, ANKRD61, ZDHHC16, ARPP19, LMTK2, PCSK5, COX20, SAFB, TRPV1, PNMA2, ESYT3,
FMN2, CARS1, UNC13A, ETV5, ORC6, SATB1, DIRAS2, RAB6A, CD36, UROS, GDNF, KRABD3, PLP2, TNFRSF11A, FXYD7, PAK1, PLD3, CHD1, NEUROG1, HEMK1, CCBE1, HACL2, ASF1A, REG1B, ATAD1,
FANCI, HAUS2, AKT3, NUDT16L1, MMP2, ZSCAN5B, NANOG, CUX2, PGAP6, RAB11FIP2, SH3YL1, CAMKK2, AFDN, ATP2B1, CDC25B, ZDHHC8, CCDC80, DIMT1, HEBP1, SCARF1, LACC1, CYFIP2, CGAS, PAPOLG, ROCK2,
RAB33A, CCKBR, ACTN1, TMEM8B, OSBPL1A, TPI1, ZCCHC2, NOX4, PPP2CA, MAGI3, ARC, FXYD4, FBXO5, PITPNM2, PAK6, OPN1SW, DIAPH1, NTRK2, SLC2A3, ZNF606, MRPS17, CTRC, MPST, LMBRD2, PPP1CB,
SGK2, FOXK2, MMP1, PRDM15, CAD, ELAPOR1, PPP3CC, MYNN, LRATD2, CACNG2, SYN2, CDKN2AIP, TICAM2, PIM1, IL23A, CORT, EGLN1, CCDC66, PRAP1, MTMR7, FBXO4, IRF2, FBXL8, AWAT2, MNT,
KIF3B, MGAT2

Low expression (704):
GHDC, OSGIN1, SRPRA, CATSPERB, FLII, MID1, ZNF502, TMEM205, ABHD5, GABPB2, COLEC12, SERPIND1, ARMH4, CUL7, EDDM3B, ASCC3, TMEM53, HPX, MARVELD2, PANX3, LRRC8E, CCL28, ACADSB, FZD4, CCDC83,
ABCG2, ERBIN, MCTP1, MICOS10, BAZ2B, PTGR2, METTL18, MED8, LIG1, WFDC5, DGKA, FBXO43, TPP2, PAG1, PIGV, SLC37A2, ATG4A, FAAP100, RNF151, MDC1, TMLHE, KATNA1, CD19, PLPP5, FIMP1,
CLPTM1, GSN, CDH16, NPC2, ALS2, SEC24D, TMEM171, VMO1, VIT, BCCIP, NAA16, GEN1, COL5A2, CLN3, CRADD, BLTP2, CCT2, AURKAIP1, CAV1, ABCD4, TSPAN4, LGSN, NXPH4, FAM227B, PNMA3,
UTP6, CA3, OR4C3, EEF2, GPR45, PIGQ, CFAP298, MRNIP, SLC25A10, SMTN, RAB7A, NDUFA6, GFAP, AGBL3, SLC26A2, LOC100507656, C19orf67, NR1H4, MBTD1, UMPS, COPB2, MMUT, ETAA1, NELFE, TBC1D4,
DSCAM, RFXANK, XRCC3, PRELP, TBX10, PROX2, OR4C45, RIN2, LYZL1, F2R, SIGLEC1, ZDHHC11, TSLP, POLD2, TRAF5, ARMC2, TMEM176A, SLAIN1, MRPS28, NPR2, TGIF2LX, EPGN, GORASP1, BTNL2, EFEMP1,
MKRN1, TMEM35A, H1-8, POU2F1, CDX2, HEATR5B, AMIGO3, DNASE2, SLC5A11, FAM47A, ZDHHC13, MORC4, STAB1, GPC4, RNF138, NPHS2, INTS3, ZBTB20, TGFB2, WDR43, PDK4, FBLN7, CAPZA3, DOCK5, KCNK13,
BCAT2, LGALS8, YTHDF3, MYLK, KIF5B, DHRS7, SEPTIN14, GNL3L, BTG4, PRXL2C, IDNK, GPN3, KIF12, FAH, NMUR2, TMEM225, DAAM2, UNC13D, PCBP3, ASCL2, TRIB3, NLRC5, ARHGEF10, FGB, IRGM,
ARHGEF16, SNX20, ARHGAP24, ATP2B3, RCL1, MCOLN3, BBS2, DDC, RAD9B, ADAMTS12, ENPP4, SNRPD2, CRP, ARPC1B, DPY19L4, TTC12, BNC1, CRYBG3, GNA14, PRDM11, CDH5, LOC728392, BCL2L10, FOXA1, MRPS5,
OLFML1, PSMD2, PLAU, OGDH, ITIH5, TNNT2, CNOT6, SLC8A3, HADH, MOGAT2, PUF60, RPGRIP1, CEP112, RAP1GAP, ADCY5, EPB41L4A, ERCC4, C3orf38, GSTK1, DOCK9, ALDOC, ALDH16A1, JUND, LEF1, SPAG1,
DYTN, ISLR, PARD3, DALRD3, CDK5RAP3, DGKQ, PFDN2, PCGF1, ACOXL, SMARCC2, MRPL57, NFKBIE, KCNE4, TRIM14, NELL1, SLC12A1, EIF4EBP3, COMTD1, F2, ADCY4, TMEM185B, P2RX3, HINFP, SLCO6A1, SPMIP9,
VTN, KLHL5, TNK1, ELOC, HAS1, SLC30A7, SHC1, VSTM4, METAP1D, DNTT, CREB3L3, ELOVL5, CHID1, FAM120B, IL6R, DNAH11, TMA16, DAAM1, HACD4, HSPB8, TMX1, DHRS7C, KCNU1, MRPL27, IFT52,
CYSRT1, EID3, ID4, RGS3, FGL1, CATSPER3, DRAP1, CHEK1, USE1, CEP41, SLC15A3, MMP9, TMC6, RPL7L1, PRR5L, CCNA1, CERS3, GPR68, CD86, CASKIN2, ARL8A, GAL, TEAD2, HOXA4, MARCHF2,
DPM2, PBLD, GCKR, PLTP, P4HA2, DHX40, CEP192, TRABD, ALDH18A1, HOXC4, POFUT2, CREB5, SLC5A2, ZNF473, DPH2, SLC6A12, BAMBI, AKAP14, PARN, FDPS, CD3E, SEMA3D, BZW1, TPPP3, RHOQ,
ACAA2, VPS72, ATP6V0E2, PAICS, HARS2, KCTD21, SH3KBP1, GDF5, LRCH1, WDSUB1, GTF3C5, NDUFB8, PDE6H, SGCD, RCBTB1, APLP2, DACH1, CLHC1, LAMB2, NDE1, BCAR1, FRMD4A, STEAP4, POLR3C, EIF4G1,
SLC4A4, CLDN5, SCML4, TMEM209, PNPLA2, S100B, GPR137, STK33, GSDME, KARS1, ENPP5, INPP5F, RPS28, TMEM97, DLK1, EIF2AK1, WDR75, PPP6R3, DENND5A, TMEM101, MFAP5, MEF2B, DYNC1I1, PDGFRL, ATP1A2,
DBI, CXCR4, EPS15L1, ATP1A4, CDC14B, VCL, PSMD14, SLC6A13, NGDN, SRBD1, CD177, RFTN1, FAM90A1, LMO1, ASPDH, FCGRT, HSD17B6, SDC2, KCNJ13, NAALAD2, TMEM186, IQSEC3, LILRB3, PIRT, CKAP2L,
LDHD, DNAJC1, HIGD1B, WFDC8, COL11A1, CDRT4, FAM227A, PAGR1, MARCHF3, PISD, SDR9C7, TRAPPC5, COPA, SERPINB8, SRGAP2, TRAPPC2L, NYNRIN, NDUFS3, GLIS2, MS4A3, CEP120, SLC22A6, FASN, ACHE, YIF1A,
C11orf97, SPACA4, APOE, CELA1, HLA-DQA1, MATCAP2, AXIN1, SLC5A3, PTDSS2, ERAP1, MYH4, RGN, HMCES, RAG1, CTLA4, PGM1, INPP5B, CDC34, CCM2, PHETA2, AIMP2, EN1, MRPS7, TMPO, SERPINB12,
MGARP, EFNA4, PGLYRP2, ALG2, CTNNA3, E2F1, OPALIN, STK3, ZNF618, FAM234B, LRRC8A, GJB1, CACUL1, SF3A1, GUCY2F, NFASC, IRF1, LSS, FAM120A, CLDN9, ODAD2, DQX1, CREB3L2, CLPX, NMU,
TTR, VAT1, SDAD1, CYP7A1, SERPINA3, EIF4G2, ADRA2B, TRIM42, COL4A4, INO80C, PDZK1, VSIG2, RPL17, PHGDH, TBXAS1, NRAP, AAAS, TMEM204, MMP28, GALNT1, CD9, SLC38A1, LAMA1, TAS2R42, CDK5RAP1,
MIP, SLC44A2, SEPTIN4, TNFRSF21, AQP7, TOM1L2, DNM1, PBX3, FJX1, HDAC10, IFT70A, ACSS3, ARL2, CIMAP1A, HPD, IL13RA2, CCT4, TAAR5, NPC1, CYP2J2, ZNF641, RCC2, MIMS1, CD180, OTOR,
SLC6A4, NOTCH3, SMIM8, KLHL22, IFNE, PTPRR, CDC42EP1, GJA8, ST6GALNAC4, CIAO2A, PARVA, RPL12, TRPC7, MAN2B2, HNRNPC, PTTG1IP, DMAC2, ZMAT2, RNF14, CRYGB, GIMAP8, SACK1H, PPA2, TNS2, POLR1H,
RHOG, NIPAL4, HIF3A, PRLR, EIF2B4, ERBB3, AQR, TARBP2, ATL3, RHOF, CAPZA1, RUNX1, LOC730159, MPPE1, SLC16A4, BST1, COMMD8, NUP43, SCYL1, CASKIN1, RPP40, NUDT16, PTPN18, ASF1B, SSPOP,
DHX29, ANKRD22, CHD6, BEND7, POU4F3, THUMPD1, RHBDF2, TMEM125, ISY1-RAB43, CLCA1, NAGA, ANKRD55, ZUP1, RUSC2, RNF183, DPEP3, SERPINA11, CDH23, EMG1, SLC26A11, CA14, CLINT1, NMRAL1, FKBP14, HIGD1C,
RPL4, MED29, MICALL1, ENPP6, ITPK1, HS3ST1, TCTA, ANKRD35, UPK1B, PNKP, ELF2, TSPAN13, SMARCD1, MRPS22, EPB42, SAV1, SNURF, PLSCR4, AQP1, TXNDC5, CCDC137, GLB1L3, WDR33, SCARB1, PDE6D,
TP53INP1, IL13RA1, CYSLTR1, RPL24, ASB15, CYP26A1, ZNF518B, IFT74, SETD7, RHOD, CISD2, MS4A13, TBKBP1, ITM2A, MITF, GPRC5C, DHFR, COL1A2, REEP2, SEMA6D, TMPRSS6, PRR23A, DLX3, TANC1, EDAR,
KANK4, GLG1, RNF223, P2RY6, PLEKHG2, HSF2, ATRAID, ASCC1, POLR3E, PSMB6, CDC37, BAZ1B, SCGB3A2, HCRTR2, IL6, RRAD, ENTPD5, OR1N2, CPLANE1, MAOB, CNIH1, IL21, FGFBP1, NFE2, UNCX,
NMB, DCHS1, SLC25A18, COX10, HAUS8, SH3PXD2B, DCBLD1, TTLL4, POLR2B, RPN2, ATG2B, TSPOAP1, SLC9B1, ARHGAP19, MICU3, SMYD4, CPA3, SLC25A24, QKI, RANBP10, ING5, GFI1B, RTN1, XDH, HEPACAM,
ACVRL1, DPYSL4, DSC3, NLE1

Set: Retrosplenial area, lateral agranular part, layer 5
